Organism: Caenorhabditis elegans
Source: WormBase development annotations

Genes expressed at this stage: WBPaper00040986 (110):
ceh-43 mir-61 ceh-21 B0310.2 pes-1 myrf-2 mab-5 hlh-1 nob-1 attf-4 rbm-26 ref-1 lin-26 pha-4 tbx-8 C50F7.5 vab-7 unc-130 sma-9 egl-27 attf-2 dhhc-10 nhr-23 nhr-67 eef-1A.1
his-72 gadr-1 mml-1 mnm-2 ceh-6 cdc-5L tbx-37 fkh-4 hnd-1 F16B12.6 egl-5 pros-1 ttx-3 moe-3 nhr-79 dsl-1 ges-1 C25D7.10 sdz-38 ceh-32 dpl-1 lsy-27 hlh-26 lin-32 irx-1
nhr-57 mir-57 lgmn-1 zip-8 hlh-3 swsn-7 sdz-28 glp-1 ceh-27 elt-1 F21D5.9 madf-10 nhr-25 T22C8.3 tbx-38 pgp-3 pax-3 zip-9 hmg-1.2 isw-1 lin-1 nhr-49 dpy-31 hlh-16 lin-11
ref-2 die-1 pal-1 nhr-2 nhr-69 saeg-2 ceh-36 cep-1 mep-1 eor-1 lin-39 lir-2 mel-28 tbx-35 ceh-41 tps-2 elt-2 pbrm-1 dmd-4 sup-37 pgp-2 R144.3 tlp-1 cnd-1 nfyb-1
nhr-171 elt-6 cwn-1 tbx-9 ceh-16 alr-1 lin-13 rad-54.L2 tbx-11 nhr-68

Life stage: 223 min post first-cleavage Ce
The time period encompassing the 223rd minute post first cleavage at 20 Centigrade with respect to Sulston's lineage tree.
Identifier: WBls:0000334
Parent terms: is a occurrent; is a C. elegans life stage occurring during gastrulation; part of gastrulating embryo Ce
